Organism: Xenopus tropicalis
Source: Alliance of Genome Resources disease annotations
Evidence codes: IEA electronic annotation

Associated genes (1):
- myl2 (myosin light chain 2): implicated via orthology, IEA based on MYL2 (Hsa)

Disease: infantile-onset myofibrillar myopathy 12 with cardiomyopathy
A myofibrillar myopathy that is characterized by tremor or clonus at birth, followed by onset of rapidly progressive generalized muscle weakness and dilated cardiomyopathy and cardiac failure and that has material basis in homozygous or compound heterozygous mutation in the MYL2 gene on chromosome 12q23.
Identifier: DOID:0051044
Synonyms: MFM12; Myofibrillar Myopathy 12
Parent terms: is a autosomal recessive disease; is a myofibrillar myopathy
